# response to UV

Organism: Homo sapiens
Source: miEAA, miRPathDB GO Biological process mature

microRNAs (42):
- hsa-miR-548at-5p
- hsa-miR-128-3p
- hsa-miR-449a
- hsa-miR-148a-3p
- hsa-miR-505-5p
- hsa-miR-92a-1-5p
- hsa-miR-7109-5p
- hsa-miR-196b-5p
- hsa-miR-193b-3p
- hsa-miR-30a-5p
- hsa-miR-126-3p
- hsa-miR-6887-5p
- hsa-miR-34a-3p
- hsa-miR-144-3p
- hsa-miR-101-3p
- hsa-miR-19a-3p
- hsa-miR-30c-5p
- hsa-miR-34a-5p
- hsa-miR-184
- hsa-miR-125b-1-3p
- hsa-miR-892b
- hsa-miR-574-3p
- hsa-miR-133b
- hsa-miR-625-3p
- hsa-miR-125b-5p
- hsa-miR-21-5p
- hsa-miR-6795-5p
- hsa-let-7f-2-3p
- hsa-miR-125a-5p
- hsa-miR-16-1-3p
- hsa-miR-95-3p
- hsa-miR-365a-3p
- hsa-miR-708-5p
- hsa-miR-29b-3p
- hsa-miR-451a
- hsa-miR-138-5p
- hsa-miR-29a-3p
- hsa-miR-26a-5p
- hsa-miR-135a-5p
- hsa-miR-155-5p
- hsa-miR-503-5p
- hsa-miR-96-5p
